Phenotype: bud neck morphology: normal
Species: Candida albicans SC5314
Database: Candida Genome Database phenotype annotations
Description: The size or shape of the bud neck, which is the region where the bud joins the mother cell.

Genes whose perturbation gives this phenotype (2):
- BUD5 (Ras family guanine nucleotide exchange factor): null, homozygous diploid, classical genetics PMID:33051364
- RSR1 (Ras family GTPase): overexpression, homozygous diploid, classical genetics, rescues the null mutant for disorganized septins PMID:33051364
